Thymic epithelial tumor
Homo sapiens, Enrichr library Rare Diseases GeneRIF Gene Lists

Set type: genes associated with a disease
Resource: https://www.ncbi.nlm.nih.gov/gene/about-generif

Genes (36):
PSMB11, NKX2-1, PBX1, TUBB3, MIR148A, CASP9, IGF1R, MKI67, JUN, CD163, STAT3, ERCC1, CD274, MGMT, NUTM1, BRCA1, CTSS, CDKN2A, HMGB1, MIR145, MUC1, CD99, CTSV, AGER, GTF2I,
CD5, LMO2, NRAS, FOXC1, KIT, CRP, PDCD1, HSP90AA1, TP73, EGFR, MIR21
